Set: Human papillomavirus 171 E2
Species: Homo sapiens
Database: Enrichr library Virus-Host PPI P-HIPSTer 2020
Set type: human proteins that interact, or are predicted to interact, with a virus or viral protein
Resource: http://phipster.org/

Genes (36):
APP, ARHGEF4, ATM, BAG3, BRD4, BRDT, CD8A, CDK2, CSNK2A1, CTNNB1, DND1, ELAVL1, FN1, GABARAP, GRB2, GSK3B, HNRNPA3, HSP90AA1, LILRB2, LRRK2, NPM1, PFAS, RBM44, SFN, SRC,
STAT1, STAT3, TRIB3, VARS1, VCAM1, YWHAB, YWHAE, YWHAG, YWHAH, YWHAQ, YWHAZ
